Organism: Xenopus tropicalis
Source: Gene Ontology annotations
Aspect: cellular component
Evidence codes: IBA biological aspect of ancestor

Genes annotated directly (2):
- hps1 (HPS1, biogenesis of lysosomal organelles complex 3 subunit 1): part of, IBA
- hps4 (HPS4, biogenesis of lysosomal organelles complex 3 subunit 2): part of, IBA

GO term: BLOC-3 complex
A protein complex required for the biogenesis of specialized organelles of the endosomal-lysosomal system, such as melanosomes and platelet dense granules. The human complex contains the Hps1 and Hps4 proteins.
Identifier: GO:0031085
Parent terms: is a BLOC complex
